thiol oxidase activity
Gallus gallus, Gene Ontology annotations

Catalysis of the reaction: 2 R'C(R)SH + O2 = R'C(R)S-S(R)CR' + 2 H2O2.

Identifier: GO:0016972
Parent terms: is a disulfide oxidoreductase activity; is a oxidoreductase activity, acting on a sulfur group of donors, oxygen as acceptor
Child terms with annotated genes: flavin-dependent sulfhydryl oxidase activity (3)
Aspect: molecular function
Evidence codes: IEA electronic annotation; ISS sequence or structural similarity

Genes annotated directly (1):
- QSOX1 (quiescin Q6 sulfhydryl oxidase 1): enables, IEA; ISS

Genes annotated directly: enables, IEA (5):
ERO1A, ERO1B, GFER, P4HB, QSOX2
